Organism: Homo sapiens
Source: miEAA, KEGG mature

microRNAs (713):
hsa-miR-4292, hsa-miR-6838-5p, hsa-miR-3156-3p, hsa-miR-4430, hsa-miR-6088, hsa-miR-4758-3p, hsa-miR-6813-5p, hsa-miR-4487, hsa-miR-4676-5p, hsa-miR-4456, hsa-miR-3609, hsa-miR-6729-5p, hsa-miR-7977, hsa-miR-548au-5p, hsa-miR-8062, hsa-miR-3187-5p, hsa-miR-548ac, hsa-miR-6837-3p, hsa-miR-548aa, hsa-miR-6828-5p, hsa-miR-328-3p, hsa-miR-6835-5p, hsa-miR-505-5p, hsa-miR-6769b-5p, hsa-miR-1236-5p,
hsa-miR-520d-3p, hsa-miR-4646-3p, hsa-miR-610, hsa-miR-1228-3p, hsa-miR-500b-3p, hsa-miR-4482-3p, hsa-miR-6846-5p, hsa-miR-5189-3p, hsa-miR-6812-3p, hsa-miR-487b-5p, hsa-miR-6506-5p, hsa-miR-4663, hsa-miR-93-3p, hsa-miR-106b-5p, hsa-miR-4768-3p, hsa-miR-3689c, hsa-miR-4308, hsa-miR-4534, hsa-miR-6746-5p, hsa-miR-423-5p, hsa-miR-4657, hsa-miR-374b-5p, hsa-miR-548aq-5p, hsa-miR-4485-5p, hsa-miR-324-3p,
hsa-miR-16-5p, hsa-miR-6715b-5p, hsa-miR-6833-5p, hsa-miR-186-3p, hsa-miR-197-3p, hsa-miR-4673, hsa-miR-1468-3p, hsa-miR-1264, hsa-miR-4446-5p, hsa-miR-640, hsa-miR-4709-5p, hsa-miR-3670, hsa-miR-483-5p, hsa-miR-4794, hsa-miR-1306-5p, hsa-miR-6881-3p, hsa-miR-519b-3p, hsa-miR-1229-3p, hsa-miR-3681-3p, hsa-miR-3679-3p, hsa-miR-6501-5p, hsa-miR-504-5p, hsa-miR-4284, hsa-miR-378a-5p, hsa-miR-4731-5p,
hsa-miR-6079, hsa-miR-1324, hsa-miR-373-5p, hsa-miR-7162-3p, hsa-miR-4645-5p, hsa-miR-4756-5p, hsa-miR-4775, hsa-miR-6085, hsa-miR-3692-3p, hsa-miR-98-5p, hsa-miR-129-5p, hsa-miR-6836-5p, hsa-miR-1297, hsa-miR-1224-3p, hsa-miR-4722-5p, hsa-miR-199b-5p, hsa-miR-31-3p, hsa-miR-7704, hsa-miR-4770, hsa-miR-4524a-3p, hsa-miR-3174, hsa-let-7e-5p, hsa-miR-365a-3p, hsa-miR-3678-3p, hsa-miR-6880-5p,
hsa-miR-4701-5p, hsa-miR-4465, hsa-miR-1249-5p, hsa-miR-374a-5p, hsa-miR-216a-5p, hsa-miR-1203, hsa-miR-218-2-3p, hsa-let-7d-5p, hsa-miR-24-3p, hsa-miR-520h, hsa-miR-1234-3p, hsa-miR-760, hsa-miR-588, hsa-miR-5196-5p, hsa-miR-4314, hsa-miR-4682, hsa-miR-548z, hsa-miR-194-3p, hsa-miR-5589-5p, hsa-miR-1304-3p, hsa-miR-6514-5p, hsa-miR-4290, hsa-miR-20b-5p, hsa-miR-4695-5p, hsa-miR-1298-3p,
hsa-miR-4257, hsa-miR-124-3p, hsa-miR-5197-5p, hsa-miR-508-5p, hsa-miR-6508-3p, hsa-miR-548at-5p, hsa-miR-887-5p, hsa-miR-5193, hsa-miR-301b-3p, hsa-miR-4649-5p, hsa-miR-541-3p, hsa-miR-3152-3p, hsa-miR-6132, hsa-miR-7106-5p, hsa-miR-6764-5p, hsa-miR-30d-5p, hsa-miR-6077, hsa-miR-10b-5p, hsa-miR-4266, hsa-miR-1295a, hsa-miR-199a-5p, hsa-miR-520e-3p, hsa-miR-3154, hsa-miR-200a-3p, hsa-miR-1306-3p,
hsa-miR-766-3p, hsa-miR-383-3p, hsa-miR-6780b-3p, hsa-miR-18a-3p, hsa-miR-550a-3p, hsa-miR-555, hsa-miR-4781-3p, hsa-miR-3974, hsa-miR-4303, hsa-miR-6829-5p, hsa-miR-125a-3p, hsa-miR-6750-5p, hsa-miR-5089-5p, hsa-miR-1236-3p, hsa-miR-454-3p, hsa-miR-15a-5p, hsa-miR-623, hsa-miR-328-5p, hsa-miR-3913-5p, hsa-miR-548am-5p, hsa-miR-138-2-3p, hsa-miR-548p, hsa-miR-504-3p, hsa-miR-203b-3p, hsa-miR-548d-3p,
hsa-miR-6515-5p, hsa-miR-320a-3p, hsa-miR-6878-5p, hsa-miR-3622b-5p, hsa-miR-7973, hsa-miR-3148, hsa-miR-3191-3p, hsa-miR-373-3p, hsa-miR-1285-3p, hsa-miR-744-5p, hsa-miR-764, hsa-miR-6732-3p, hsa-miR-548y, hsa-miR-6747-3p, hsa-miR-6829-3p, hsa-miR-6130, hsa-miR-665, hsa-miR-6729-3p, hsa-miR-4704-5p, hsa-miR-6129, hsa-miR-873-3p, hsa-miR-149-3p, hsa-miR-7155-3p, hsa-miR-877-5p, hsa-miR-4766-5p,
hsa-miR-4678, hsa-miR-6814-5p, hsa-miR-6861-5p, hsa-miR-4519, hsa-miR-4735-5p, hsa-miR-296-5p, hsa-miR-1247-3p, hsa-miR-6799-3p, hsa-miR-15a-3p, hsa-miR-7110-5p, hsa-miR-6499-5p, hsa-miR-1915-3p, hsa-miR-500b-5p, hsa-miR-4470, hsa-miR-7976, hsa-miR-548c-5p, hsa-miR-765, hsa-miR-5571-5p, hsa-miR-218-5p, hsa-miR-339-5p, hsa-miR-4279, hsa-miR-6822-3p, hsa-miR-23a-5p, hsa-miR-6501-3p, hsa-miR-6842-3p,
hsa-miR-4258, hsa-miR-3614-5p, hsa-miR-6859-3p, hsa-miR-4423-5p, hsa-miR-532-5p, hsa-miR-3145-5p, hsa-miR-5699-5p, hsa-miR-3189-5p, hsa-miR-93-5p, hsa-miR-3176, hsa-miR-6715b-3p, hsa-miR-497-5p, hsa-miR-95-5p, hsa-miR-450a-1-3p, hsa-miR-939-3p, hsa-miR-1262, hsa-miR-4537, hsa-miR-338-3p, hsa-miR-331-5p, hsa-miR-202-3p, hsa-miR-15b-5p, hsa-miR-1257, hsa-miR-4486, hsa-miR-4295, hsa-miR-17-3p,
hsa-miR-3929, hsa-miR-627-3p, hsa-miR-4669, hsa-miR-23b-5p, hsa-miR-6884-5p, hsa-miR-1200, hsa-miR-4696, hsa-miR-7847-3p, hsa-miR-548ad-5p, hsa-miR-4254, hsa-miR-576-3p, hsa-miR-515-5p, hsa-miR-302f, hsa-miR-4753-5p, hsa-miR-1237-5p, hsa-miR-526b-3p, hsa-miR-371b-5p, hsa-miR-558, hsa-miR-548i, hsa-miR-6858-3p, hsa-miR-520g-3p, hsa-miR-6749-3p, hsa-miR-532-3p, hsa-miR-221-5p, hsa-miR-484,
hsa-miR-6864-3p, hsa-miR-122-5p, hsa-miR-6778-3p, hsa-miR-6752-5p, hsa-miR-4505, hsa-miR-6513-3p, hsa-miR-1207-5p, hsa-miR-4270, hsa-miR-4708-5p, hsa-miR-8485, hsa-miR-4772-3p, hsa-miR-106a-5p, hsa-miR-589-3p, hsa-miR-2276-3p, hsa-miR-30b-3p, hsa-miR-4756-3p, hsa-miR-519a-3p, hsa-miR-6783-3p, hsa-miR-1301-3p, hsa-miR-342-3p, hsa-miR-4522, hsa-miR-1289, hsa-miR-615-3p, hsa-miR-143-3p, hsa-miR-338-5p,
hsa-miR-6125, hsa-miR-4701-3p, hsa-miR-30c-5p, hsa-miR-6720-5p, hsa-miR-3173-5p, hsa-miR-654-5p, hsa-miR-6822-5p, hsa-let-7g-5p, hsa-miR-548k, hsa-miR-3164, hsa-miR-4699-3p, hsa-miR-204-3p, hsa-miR-372-3p, hsa-miR-3664-5p, hsa-miR-548as-5p, hsa-miR-548ao-5p, hsa-miR-26a-5p, hsa-miR-4324, hsa-miR-652-3p, hsa-miR-4454, hsa-miR-502-5p, hsa-miR-362-5p, hsa-miR-744-3p, hsa-miR-2682-5p, hsa-miR-766-5p,
hsa-miR-195-5p, hsa-miR-4764-3p, hsa-miR-4640-5p, hsa-miR-548e-5p, hsa-miR-4726-5p, hsa-miR-3926, hsa-miR-6499-3p, hsa-miR-6803-5p, hsa-miR-1233-5p, hsa-miR-519d-5p, hsa-miR-6860, hsa-miR-486-3p, hsa-miR-4329, hsa-miR-302b-3p, hsa-miR-4785, hsa-miR-559, hsa-miR-3192-5p, hsa-miR-6810-5p, hsa-miR-873-5p, hsa-miR-6779-5p, hsa-miR-6770-5p, hsa-miR-4704-3p, hsa-miR-519d-3p, hsa-miR-1910-3p, hsa-miR-4312,
hsa-miR-6771-3p, hsa-miR-324-5p, hsa-miR-2355-3p, hsa-miR-130b-3p, hsa-miR-3973, hsa-miR-4697-5p, hsa-miR-6848-5p, hsa-miR-3714, hsa-miR-6774-5p, hsa-miR-30c-1-3p, hsa-miR-1273h-5p, hsa-miR-4458, hsa-miR-1972, hsa-miR-520b-3p, hsa-miR-1910-5p, hsa-miR-548t-3p, hsa-miR-3120-5p, hsa-miR-7-5p, hsa-miR-3198, hsa-miR-4652-5p, hsa-miR-548d-5p, hsa-miR-185-3p, hsa-miR-1205, hsa-miR-9500, hsa-miR-4750-5p,
hsa-miR-6852-5p, hsa-miR-1180-3p, hsa-miR-6799-5p, hsa-miR-501-5p, hsa-miR-5581-3p, hsa-miR-3124-3p, hsa-miR-3529-3p, hsa-miR-3689d, hsa-miR-548av-5p, hsa-miR-769-3p, hsa-miR-196a-3p, hsa-miR-219b-3p, hsa-miR-584-5p, hsa-miR-4646-5p, hsa-miR-6875-5p, hsa-miR-6727-3p, hsa-miR-4501, hsa-miR-548ax, hsa-miR-4478, hsa-miR-1911-3p, hsa-miR-3121-3p, hsa-miR-7113-5p, hsa-miR-548w, hsa-miR-6895-5p, hsa-miR-5787,
hsa-miR-616-5p, hsa-miR-4680-5p, hsa-miR-6751-5p, hsa-miR-548ay-5p, hsa-miR-6883-5p, hsa-miR-3613-3p, hsa-miR-940, hsa-miR-7157-5p, hsa-miR-3122, hsa-miR-641, hsa-miR-6866-5p, hsa-miR-8057, hsa-miR-548s, hsa-miR-6754-5p, hsa-miR-548ah-5p, hsa-miR-136-3p, hsa-miR-661, hsa-miR-6797-5p, hsa-miR-203a-5p, hsa-miR-6511a-5p, hsa-miR-3126-5p, hsa-miR-4282, hsa-miR-128-3p, hsa-miR-6777-3p, hsa-miR-4662a-5p,
hsa-miR-6848-3p, hsa-miR-34a-5p, hsa-miR-6820-3p, hsa-miR-548h-5p, hsa-miR-575, hsa-miR-203a-3p, hsa-miR-6513-5p, hsa-miR-6757-5p, hsa-miR-20a-5p, hsa-miR-3128, hsa-miR-3934-5p, hsa-miR-548ap-5p, hsa-miR-4251, hsa-miR-5011-5p, hsa-miR-302e, hsa-miR-6512-3p, hsa-miR-520c-3p, hsa-miR-6888-3p, hsa-miR-223-3p, hsa-miR-155-5p, hsa-miR-6516-3p, hsa-miR-381-5p, hsa-miR-372-5p, hsa-miR-6866-3p, hsa-miR-4635,
hsa-miR-371a-5p, hsa-miR-188-5p, hsa-miR-6731-5p, hsa-miR-4500, hsa-miR-4777-3p, hsa-miR-5582-5p, hsa-miR-1-3p, hsa-miR-6851-5p, hsa-let-7b-5p, hsa-miR-130b-5p, hsa-miR-5687, hsa-miR-4302, hsa-miR-6742-3p, hsa-miR-1281, hsa-miR-3163, hsa-miR-4274, hsa-miR-513b-3p, hsa-miR-6807-5p, hsa-miR-7107-5p, hsa-miR-1303, hsa-miR-6849-3p, hsa-miR-676-3p, hsa-miR-30a-5p, hsa-miR-487a-5p, hsa-miR-6771-5p,
hsa-miR-548bb-5p, hsa-miR-4649-3p, hsa-miR-3612, hsa-miR-6086, hsa-miR-4506, hsa-miR-26b-5p, hsa-miR-6846-3p, hsa-miR-6721-5p, hsa-miR-6133, hsa-miR-4747-3p, hsa-miR-6808-5p, hsa-let-7f-5p, hsa-miR-1976, hsa-miR-302a-5p, hsa-miR-605-3p, hsa-miR-569, hsa-miR-3190-3p, hsa-miR-1296-5p, hsa-miR-6843-3p, hsa-miR-7151-3p, hsa-miR-193b-5p, hsa-miR-548j-5p, hsa-miR-548n, hsa-miR-7160-5p, hsa-miR-4694-5p,
hsa-miR-3116, hsa-miR-188-3p, hsa-miR-4310, hsa-miR-138-5p, hsa-miR-548o-5p, hsa-miR-4422, hsa-miR-146b-3p, hsa-miR-5189-5p, hsa-miR-140-3p, hsa-miR-4468, hsa-miR-8085, hsa-miR-302c-3p, hsa-miR-30e-5p, hsa-miR-141-3p, hsa-miR-3157-3p, hsa-miR-4524b-3p, hsa-miR-5693, hsa-miR-3663-5p, hsa-miR-4736, hsa-miR-6890-3p, hsa-miR-186-5p, hsa-miR-3187-3p, hsa-miR-365b-3p, hsa-miR-4483, hsa-miR-6516-5p,
hsa-miR-6127, hsa-miR-6504-3p, hsa-miR-3183, hsa-miR-4779, hsa-miR-6769a-5p, hsa-miR-877-3p, hsa-let-7a-5p, hsa-miR-412-3p, hsa-miR-580-3p, hsa-miR-612, hsa-miR-99a-3p, hsa-miR-7845-5p, hsa-miR-302d-3p, hsa-miR-6743-5p, hsa-miR-8073, hsa-miR-1321, hsa-miR-6131, hsa-miR-3665, hsa-miR-6806-5p, hsa-miR-3925-5p, hsa-miR-548ar-5p, hsa-miR-1909-3p, hsa-miR-4723-3p, hsa-miR-410-3p, hsa-miR-8082,
hsa-miR-301a-3p, hsa-miR-7158-3p, hsa-miR-451b, hsa-miR-200c-5p, hsa-miR-548ab, hsa-miR-4488, hsa-miR-548ap-3p, hsa-miR-302a-3p, hsa-miR-134-5p, hsa-miR-3689b-3p, hsa-miR-4269, hsa-miR-196a-5p, hsa-miR-4438, hsa-miR-449b-3p, hsa-miR-3160-3p, hsa-miR-512-3p, hsa-miR-519c-3p, hsa-miR-8071, hsa-miR-6788-5p, hsa-miR-4747-5p, hsa-miR-8055, hsa-miR-1225-5p, hsa-miR-6089, hsa-miR-423-3p, hsa-miR-6785-5p,
hsa-miR-628-5p, hsa-miR-758-5p, hsa-miR-3123, hsa-miR-3657, hsa-miR-455-3p, hsa-miR-874-3p, hsa-miR-130a-3p, hsa-miR-500a-5p, hsa-miR-106a-3p, hsa-miR-4753-3p, hsa-miR-6722-3p, hsa-miR-6778-5p, hsa-miR-6893-5p, hsa-miR-3135b, hsa-miR-4294, hsa-miR-3690, hsa-miR-544b, hsa-miR-3651, hsa-miR-7159-3p, hsa-miR-6842-5p, hsa-miR-6750-3p, hsa-miR-6081, hsa-miR-4432, hsa-miR-150-5p, hsa-miR-1343-3p,
hsa-miR-10a-5p, hsa-miR-8054, hsa-miR-4765, hsa-miR-4739, hsa-miR-3617-5p, hsa-miR-587, hsa-miR-3136-3p, hsa-miR-377-5p, hsa-miR-6769b-3p, hsa-miR-3144-5p, hsa-miR-4441, hsa-miR-548bb-3p, hsa-let-7i-5p, hsa-miR-449c-5p, hsa-miR-4763-3p, hsa-miR-4510, hsa-miR-556-5p, hsa-miR-4641, hsa-miR-30c-2-3p, hsa-miR-6736-5p, hsa-miR-6867-5p, hsa-miR-21-5p, hsa-miR-1293, hsa-miR-6515-3p, hsa-miR-4763-5p,
hsa-miR-9-5p, hsa-miR-17-5p, hsa-let-7c-5p, hsa-miR-194-5p, hsa-miR-8063, hsa-miR-520a-3p, hsa-miR-3666, hsa-miR-30b-5p, hsa-miR-4698, hsa-miR-4633-5p, hsa-miR-6841-3p, hsa-miR-374a-3p, hsa-miR-3914, hsa-miR-1206, hsa-miR-6791-5p, hsa-miR-6128, hsa-miR-4668-3p, hsa-miR-196b-5p, hsa-miR-3672, hsa-miR-4780, hsa-miR-212-3p, hsa-miR-216a-3p, hsa-miR-4491, hsa-miR-548a-5p, hsa-miR-424-5p,
hsa-miR-6165, hsa-miR-1183, hsa-miR-6780a-5p, hsa-miR-4435, hsa-miR-6754-3p, hsa-miR-4755-3p, hsa-miR-3118, hsa-miR-4309, hsa-miR-6808-3p, hsa-miR-5692a, hsa-miR-4722-3p, hsa-miR-296-3p, hsa-miR-485-5p, hsa-miR-6761-5p, hsa-miR-1268a, hsa-miR-34b-5p, hsa-miR-2467-3p, hsa-miR-548ae-5p, hsa-miR-5704, hsa-miR-6840-3p, hsa-miR-421, hsa-miR-650, hsa-miR-548ak, hsa-miR-149-5p, hsa-miR-4495,
hsa-miR-7854-3p, hsa-miR-6791-3p, hsa-miR-1827, hsa-miR-7111-3p, hsa-miR-4714-3p, hsa-miR-590-3p, hsa-miR-331-3p, hsa-miR-3158-5p, hsa-miR-6809-5p, hsa-miR-505-3p, hsa-miR-619-5p, hsa-miR-132-3p, hsa-miR-519e-5p, hsa-miR-1260a, hsa-miR-1260b, hsa-miR-1915-5p, hsa-miR-3652, hsa-miR-607, hsa-miR-6124, hsa-miR-96-5p, hsa-miR-92a-3p, hsa-miR-6134, hsa-miR-4728-5p, hsa-miR-92a-2-5p, hsa-miR-193b-3p,
hsa-miR-4688, hsa-miR-5690, hsa-miR-548b-5p, hsa-miR-5695, hsa-miR-548h-3p, hsa-miR-498-5p, hsa-miR-4762-3p, hsa-miR-4668-5p, hsa-miR-664a-5p, hsa-miR-3689a-3p, hsa-miR-3064-3p, hsa-miR-1277-5p, hsa-miR-4716-5p

microRNA set: RNA polymerase
